cues
Homo sapiens, Harmonizome dataset GeneRIF Biological Term Annotations

Set type: biological term
Association: gene-biological term associations from literature-supported statements describing functions of genes
Measurement: association by literature curation

Genes (80):
- AGER (advanced glycosylation end-product specific receptor)
- AMOT (angiomotin)
- APOBEC3A (apolipoprotein B mRNA editing enzyme catalytic subunit 3A)
- APOBEC3B (apolipoprotein B mRNA editing enzyme catalytic subunit 3B)
- ARF6 (ARF GTPase 6)
- AURKB (aurora kinase B)
- BDNF (brain derived neurotrophic factor)
- BUB1 (BUB1 mitotic checkpoint serine/threonine kinase)
- CCND1 (cyclin D1)
- CCR7 (C-C motif chemokine receptor 7)
- CDC42 (cell division cycle 42)
- CHRNA5 (cholinergic receptor nicotinic alpha 5 subunit)
- CNR1 (cannabinoid receptor 1)
- CRB1 (crumbs cell polarity complex component 1)
- CRTC2 (CREB regulated transcription coactivator 2)
- CTBP1 (C-terminal binding protein 1)
- CTSK (cathepsin K)
- CTSV (cathepsin V)
- CXCL8 (C-X-C motif chemokine ligand 8)
- CYP2A6 (cytochrome P450 family 2 subfamily A member 6)
- DIAPH1 (diaphanous related formin 1)
- DRD4 (dopamine receptor D4)
- EFNB1 (ephrin B1)
- EGFR (epidermal growth factor receptor)
- EIF2AK2 (eukaryotic translation initiation factor 2 alpha kinase 2)
- EIF4E (eukaryotic translation initiation factor 4E)
- ESRRA (estrogen related receptor alpha)
- EZH2 (enhancer of zeste 2 polycomb repressive complex 2 subunit)
- FAAH (fatty acid amide hydrolase)
- FLOT1 (flotillin 1)
- FLOT2 (flotillin 2)
- FOS (Fos proto-oncogene, AP-1 transcription factor subunit)
- FOXA1 (forkhead box A1)
- FTO (FTO alpha-ketoglutarate dependent dioxygenase)
- GABRA2 (gamma-aminobutyric acid type A receptor subunit alpha2)
- GJA1 (gap junction protein alpha 1)
- GNG11 (G protein subunit gamma 11)
- GNRH1 (gonadotropin releasing hormone 1)
- HTR2C (5-hydroxytryptamine receptor 2C)
- KCNMA1 (potassium calcium-activated channel subfamily M alpha 1)
- KIF21A (kinesin family member 21A)
- KRAS (KRas proto-oncogene, GTPase)
- LCN2 (lipocalin 2)
- LEPR (leptin receptor)
- LPP (LIM domain containing preferred translocation partner in lipoma)
- MC4R (melanocortin 4 receptor)
- MCL1 (MCL1 apoptosis regulator, BCL2 family member)
- MTOR (mechanistic target of rapamycin kinase)
- MYOD1 (myogenic differentiation 1)
- NPM1 (nucleophosmin 1)
- OPRM1 (opioid receptor mu 1)
- OXT (oxytocin/neurophysin I prepropeptide)
- OXTR (oxytocin receptor)
- PALLD (palladin, cytoskeletal associated protein)
- PLEKHF2 (pleckstrin homology and FYVE domain containing 2)
- PML (PML nuclear body scaffold)
- PPARGC1A (PPARG coactivator 1 alpha)
- PTEN (phosphatase and tensin homolog)
- PTK2 (protein tyrosine kinase 2)
- PXN (paxillin)
- RAC1 (Rac family small GTPase 1)
- RPTOR (regulatory associated protein of MTOR complex 1)
- SEPTIN2 (septin 2)
- SEPTIN6 (septin 6)
- SEPTIN7 (septin 7)
- SHH (sonic hedgehog signaling molecule)
- SLC11A2 (solute carrier family 11 member 2)
- SLC6A3 (solute carrier family 6 member 3)
- SLC6A4 (solute carrier family 6 member 4)
- SMARCA2 (SWI/SNF related BAF chromatin remodeling complex subunit ATPase 2)
- SMARCA4 (SWI/SNF related BAF chromatin remodeling complex subunit ATPase 4)
- STK11 (serine/threonine kinase 11)
- TP53 (tumor protein p53)
- TRPC6 (transient receptor potential cation channel subfamily C member 6)
- USP7 (ubiquitin specific peptidase 7)
- VEGFA (vascular endothelial growth factor A)
- WNT3A (Wnt family member 3A)
- WNT5A (Wnt family member 5A)
- WWTR1 (WW domain containing transcription regulator 1)
- YAP1 (Yes1 associated transcriptional regulator)
